Organism: Homo sapiens
Source: ChEA3 tissue library, circulatory
Content: genes co-expressed with the factor in samples of this tissue

Co-expressed genes (300):
RP11-111M22.2, PGBD4, CYP1A2, ANKS4B, CA5A, TRIM72, GIPR, CCR4, RNF157, GPLD1, ZNF835, GPR85, EML6, NPFFR1, AC010287.1, RSKR, UQCRHL, SEPTIN14, ZNF969P, TMEM266, MDS2, PLA2G4D, RHD, GCNT3, CDKL1,
CYP3A5, RP11-10O17.1, NANOG, TOGARAM2, LRRC74B, SRARP, SDK2, MOGAT3, MARVELD3, VWA5B1, RP5-1198O20.5, CDH7, OPRD1, RNASEH2B, ZBTB8B, ZNF556, ZNF385C, SLC36A2, C12orf60, LILRA2, FBXO48, FRRS1L, GSTO2, RP11-286N22.8, TMC4,
CFAP97D1, C16orf54, GPM6B, SCIN, SUZ12P1, NCMAP, FUT9, C1orf167, BSND, ZNF121, KCNA7, NEK5, ZNF273, UPB1, CEP43, CHDH, PLA2G2D, AC000367.1, ST8SIA1, ALG14, DENND2C, SEC14L6, SLC24A4, ZNF665, RP11-586D19.1,
TRAPPC2, ZNF286B, ADGRD2, AC007040.11, TTYH1, BCORP1, CNR2, BACH2, TLR10, ZNF101, ZNF713, HYKK, CDC20B, MEFV, RP11-762H8.2, RIC3, ZNF396, TFAP4, AP003068.18, HMGN1P14, SAG, MACC1, SFI1, MYO15A, ZNF284,
EFR3B, CYP4F8, CTC-281F24.3, RP11-231P20.2, CHST5, ZNF268, GPR35, CA6, KLRK1, KCNJ14, MTHFD2P1, IZUMO1, MSR1, CHST12, PTGES3L, RP11-503N18.5, CTD-2521M24.4, SPATA17, CEACAM22P, FBXO27, BCDIN3D, RP11-484L7.1, C3orf70, ZBP1, RASSF6,
STAC2, RP11-687F6.4, KLHL33, CFAP68, MEIOC, ETFBKMT, RP5-994D16.11, ANKRD45, ZNF66, SLC30A4, EIF4E, ONECUT3, AC156455.2, GSDMA, PXYLP1, KIR3DX1, ZNF333, NUBPL, EFCAB11, RFFL, METTL21A, FAM186A, ESR2, ABHD18, BCL2L14,
MCF2L2, RP4-701O16.5, NUGGC, ACVR2B, FCRL2, PCDHGA8, ZNF738, ZC3H12D, STPG1, ZNF674, SFXN2, TMEM33, ZNF345, SLC15A1, VDAC1P8, AICDA, ABHD1, WDR31, PTAFR, IBA57, ZNF527, CNDP1, DDX25, CFAP251, LRRC19,
KLK11, PCDHB1, SMYD4, ANKS1B, BCL11A, ZNG1E, NPAS3, ZKSCAN3, RP11-570L14.1, CELF4, CCDC158, NABP1, GPR83, MTPAP, PTCHD1, ZNF169, GPR157, XPNPEP3, SLC25A45, TSLIG3C, CA14, C10orf67, CACNA1A, MOBP, SLC4A5,
ZNF826P, RO60, AC079395.1, GPM6A, LYPD5, PCDHA9, CHRNA7, TMEM68, SH2D3A, AC110926.4, RNF149, CCNB3P1, SLC5A5, PAQR8, LGI1, PHACTR1, NOS2P3, KCNG4, CRPPA, ZNF662, AC073135.4, CFAP107, FOXL2NB, SLC24A2, GEMIN6,
ZNF660, AKAP5, KIF6, MRLN, ILDR2, HYCC2, EIF3EP2, INAVA, FAM76A, LUZP2, C5AR2, TCF23, SUMO4, PSD4, RP11-15G8.1, ZNF385D, NOVA1, CCDC170, MIR9-1HG, RP11-58E21.1, CADM1, RP11-1016B18.1, AC016712.1, A1BG, AC002429.5,
RPSAP36, PHACTR3, RHBG, ADGRF1, RP11-617J18.1, TTPA, CELF5, LRRC37A, ZBTB8A, MDM4, RP11-382D8.5, SCLY, SRGAP1, CTSW, SKIDA1, OR4R1P, FFAR2, SPIB, RC3H1, GDAP2, THRB, RPL21P135, TMEM213, NAALADL2, IGKV2D-40,
OR9K2, TTC22, CTC-479C5.12, EFNA5, KLLN, ZNF493, ACSL6, POU2F3, ZNF382, LINC03042, ERBB3, SYT14, BCL2L15, IGHVII-31-1, OR5H8, RP1-81D8.6, DR1, COL19A1, FAM153CP, PER2, CNNM2, NT5DC3, FAM227A, RP11-307A17.2, WDR17

Transcription factor: VENTX (VENT homeobox)
